mitochondrial complex I intermediate assembly complex
Sus scrofa, Gene Ontology annotations

A protein complex involved in mitochondrial respiratory chain complex I (MCI) assembly. The mitochondrial complex I intermediate assembly (MCIA) complex is an inner mitochondrial membrane complex required for the aggregation, arrangement and bonding together of the subunits of the ND2-module of MCI. In humans, the MCIA complex is formed from NDUFAF1, ACAD9, ECSIT, TMEM126B, TMEM186 and COA1.

Identifier: GO:0160295
Synonyms: MCIA complex; mitochondrial CI assembly complex
Parent terms: is a inner mitochondrial membrane protein complex
Aspect: cellular component
Evidence codes: IEA electronic annotation

Genes annotated directly: part of, IEA (4):
ACAD9, NDUFAF1, TMEM126B, TMEM186
